Organism: Saccharomyces cerevisiae S288C
Source: Alliance of Genome Resources disease annotations
Evidence codes: IEA electronic annotation

Associated genes (1):
- MES1 (methionine--tRNA ligase MES1): implicated via orthology, IEA based on MARS1 (Hsa)

Disease: hereditary spastic paraplegia 70
A hereditary spastic paraplegia characterized by infantile onset of motor delay and difficulties walking due to spasticity of the lower limbs that has material basis in compound heterozygous mutation in the MARS1 gene on chromosome 12q13.3.
Identifier: DOID:0070454
Synonyms: autosomal recessive spastic paraplegia 70; SPG70
Parent terms: is a autosomal recessive disease; is a hereditary spastic paraplegia
